Gene list: sertoli cell-only syndrome
Species: Homo sapiens
Database: Harmonizome dataset DISEASES Text-mining Gene-Disease Association Evidence Scores
Description: OMIM mapping confirmed by DO. [SN]. (Human Disease Ontology, DOID_0050457)
Set type: disease
Association: gene-disease associations from automated text-mining of biomedical literature
Measurement: association by text-mining

Genes (137):
DAZ2 LRWD1 DAZ1 RNFT1 DNAAF3 DCAF12L1 TMEM95 USP26 HSFY1 HSFY2 SEPTIN12 SLC10A6 TM9SF2 ZNF253 SPATA22 LSM12 MND1 SPATA16 SPATA12 PRM2 TDRD3 SPATA17 DRC4 DDX3Y UTY
SYCP1 USP9Y DAZL RBMXL2 CECR2 ETV5 FSHR TEX101 CCNA1 STAG3 SERBP1 PROX2 GDF6 KIF18A GAPDHS TDRD1 OSCP1 SLCO6A1 CDY1 AVEN AKAP4 SPO11 INHA NXF2 NXF2B
ING2 TERT FOXA3 GGPS1 MSH4 STRA8 ZNF384 ARRB2 GJA1 ESX1 HSPA2 PIWIL2 HNRNPL AMH CDY1B SYCP3 GNRH2 H1-5 AP2B1 SRY GNRH1 CENPE SNRNP70 MSH5 POLD1
RBM15 HSD3B2 PRM1 AMHR2 KHDRBS1 DKKL1 FSHB MLH3 NUPR1 CYP2R1 TSPY1 GGN PIWIL1 LHB SET NR0B1 AR TSPY3 TSPY10 PPM1G NPHS2 PPP1CC NDRG2 TDRD6 FGF9
ECM1 DDR1 CLDN11 ESR2 SORD MRI1 SHBG INSL3 SEPTIN5 RHOB BUB1B MGAT4C KRT10 HGS IFT122 GNRHR IL1R1 DDX19B GPER1 FOXA1 HMBS BIRC5 GART PGM1 PRDX1
PHB1 CARD17P CEACAM1 GAPDH RAD50 FBXO32 GATA2 CDC25A CCNE1 CREM MRE11 STS
